chemical compound accumulation: increased (D-ribose 1-phosphate)
Saccharomyces cerevisiae S288C, Saccharomyces Genome Database phenotype annotations

Parent terms: is a chemical compound accumulation: increased

Genes whose perturbation gives this phenotype (1):
- PRM15 (phosphoribomutase PRM15): null, classical genetics PMID:23103740
